inviable vacuolated vegetative cell, abnormal cell shape, normal cell size
Schizosaccharomyces pombe, PomBase single-locus phenotype annotations

A cell phenotype observed in the vegetative growth phase of the life cycle in which a cell is inviable, cell shape is altered, and cell size remains normal, and in which vacuoles are more visible (usually by microscopy) than normal.

Identifier: FYPO:0002410
Synonyms: inviable, vacuolated, abnormal cell shape, normal cell size during vegetative growth; lethal; vacuolated vegetative cell, abnormal cell shape, normal cell size
Parent terms: is a abnormal subcellular component during vegetative growth; is a inviable vegetative cell, abnormal cell shape, normal cell size

Genes whose perturbation gives this phenotype (3):
- erg6 (sterol 24-C-methyltransferase Erg6): erg6delta (deletion, microscopy) PMID:23697806
- rtc3 (SBDS family protein Rtc3): rtc3delta (deletion, Particle size and count assay) PMID:42129552
- ync13 (Munc family exocytic/endocytic regulator Ync13): ync13delta (deletion, microscopy) PMID:23697806
